Therapeutic Target Database, successful target

Drugs by highest clinical status
Approved: Miglustat (inhibitor); Eliglustat tartrate (modulator)
Phase 2: Venglustat (inhibitor)
Investigative: N-butylgalactonojirimycin (inhibitor)

Function: Catalyzes the first glycosylation step in glycosphingolipid biosynthesis, the transfer of glucose to ceramide. May also serve as a "flippase".
EC number: EC 2.4.1.80
Class: Hexosyltransferase
Synonyms: UGCG; UDP-glucose:N-acylsphingosine D-glucosyltransferase; UDP-glucose ceramideglucosyltransferase; Glucosylceramide synthase; GLCT-1
Gene: UGCG
Target: Ceramide glucosyltransferase (UGCG)
